Nucleotide Metabolism Mus musculus WP87
Mus musculus, Enrichr library WikiPathways 2016

Set type: genes taking part in a curated pathway
Resource: http://www.wikipathways.org/index.php/Download_Pathways

Genes (19):
Polb Oaz1 Pold1 Adsl Nme2 Impdh1 Dhfr Pola1 Mthfd2 Polg Rrm2 Prps2 Hprt1 Prps1 ADSS Rrm2b Srm Sat1 Rrm1
